Regulator: Med15 (mediator complex subunit 15)
Species: Mus musculus
Database: RegNetwork

Targets (53):
- Med10 (mediator complex subunit 10)
- Plin1 (perilipin 1)
- Med11 (mediator complex subunit 11)
- Foxp3 (forkhead box P3)
- Adipoq (adiponectin, C1Q and collagen domain containing)
- Rnf2 (ring finger protein 2)
- Med27 (mediator complex subunit 27)
- Med28 (mediator complex subunit 28)
- Med25 (mediator complex subunit 25)
- Med30 (mediator complex subunit 30)
- Med16 (mediator complex subunit 16)
- Tnf (tumor necrosis factor)
- Med4 (mediator complex subunit 4)
- Med18 (mediator complex subunit 18)
- Cdk8 (cyclin dependent kinase 8)
- Med26 (mediator complex subunit 26)
- Med13 (mediator complex subunit 13)
- Ncoa3 (nuclear receptor coactivator 3)
- Med14 (mediator complex subunit 14)
- Tbl1xr1 (Tbl1x/y related 1)
- Med13l (mediator complex subunit 13-like)
- Esrrb (estrogen related receptor, beta)
- Med19 (mediator complex subunit 19)
- Ncoa6 (nuclear receptor coactivator 6)
- Pck1 (phosphoenolpyruvate carboxykinase 1, cytosolic)
- Smarcd3 (SWI/SNF related BAF chromatin remodeling complex subunit D3)
- Med21 (mediator complex subunit 21)
- Med23 (mediator complex subunit 23)
- Fabp4 (fatty acid binding protein 4, adipocyte)
- Med1 (mediator complex subunit 1)
- Lpl (lipoprotein lipase)
- Thrap3 (thyroid hormone receptor associated protein 3)
- Lep (leptin)
- Ppargc1a (peroxisome proliferative activated receptor, gamma, coactivator 1 alpha)
- Rxra (retinoid X receptor alpha)
- Egr2 (early growth response 2)
- Ccnd3 (cyclin D3)
- Tgfb1 (transforming growth factor, beta 1)
- Med31 (mediator complex subunit 31)
- Wnt1 (WNT family member 1)
- Wnt10b (WNT family member 10B)
- Med7 (mediator complex subunit 7)
- Ep300 (E1A binding protein p300)
- Hdac3 (histone deacetylase 3)
- Pparg (peroxisome proliferator activated receptor gamma)
- Klf4 (Kruppel-like transcription factor 4 (gut))
- Cdk19 (cyclin dependent kinase 19)
- Med17 (mediator complex subunit 17)
- Cebpb (CCAAT/enhancer binding protein beta)
- Med12 (mediator complex subunit 12)
- Tgs1 (trimethylguanosine synthase 1)
- Cebpa (CCAAT/enhancer binding protein alpha)
- Cd36 (CD36 molecule)
